Organism: Homo sapiens
Source: ChEA3 tissue library, fibroblast
Content: genes co-expressed with the factor in samples of this tissue

Co-expressed genes (300):
AC011290.5, TAF1D, IGSF6, GREB1, EIF4A2, MTCO1P11, MTCO1P27, ZNF587, ZNF286B, AC004920.2, RP1-95L4.2, PTCHD1, TMEM107, LRRC74BNL, MTO1, CYP4A22, NOC3L, ZFP14, HMGB1P19, RP11-640N20.1, CSKMT, ZNF382, PATE3, RP11-1023L17.1, PSMD10P1,
GSTO2, TAS2R13, SCN11A, FSD2, RP11-193H5.7, LAIR1, TMEM130, GATAD1, RP11-332O19.2, KHDC1P1, CTC-398G3.1, DMAC2L, HINFP, CYP27C1, RP1-28C20.1, OTULIN, OSBPL10, ZSCAN5A, NDUFS7, RPS12P5, ZNF641, RPL12P20, OR52B5P, ZNF839P1, YEATS2,
ABHD1, MDM4, MSANTD1, CTAGE8, FAM221A, AP000347.4, ZNF551, RSRP1, LY6G5B, TMEM120B, TMEM266, CDC5L, PRDM10, BLTP3A, TSPAN10, SLC28A2, ADGRF1, ZNF33A, LRRD1, INMT, NARS1P2, IL12RB1, CCDC24, EFCAB12, NUGGC,
LINC02210, USP15, C5AR2, NOS1, CA5A, H4C16, FRMD8P1, TMEM78, ZNF814, ABCC6, H2AC12, PCDHGB8P, ZC3H12D, MRPS17P1, ZNF835, RORB, DNAI7, KANSL2, ACOXL, ZNF781, ZNF277, PDE6B, RABGGTB, SACK1F, COA1,
RAB11FIP4, ARID1B, ZFR2, AC111200.2, RP3-520B18.1, GPR137C, C12orf76, L3MBTL1, RP11-551L14.4, NOX5, GNL3, FGF13, CCAR1, HYAL3, PTCH1, IL1RAP, NCKAP1L, ZNF445, TRIM13, SALL1, HLA-DQB1, TCF23, SLC24A4, RP11-158L12.2, ZNF788P,
SLC15A1, SULT1C2, E2F3P2, CHRNB4, AAK1, ZMYM6, NF1P6, RP11-701H24.9, RPS6KA5, H2BC12L, LASP1NB, ZNF8, DDX25, GTF2IRD2, ST8SIA1, SLC1A6, ATXN2, H2BC7, RNFT2, GYG2P1, DAND5, SNHG32, KRT18P31, CORO2A, TEDDM1,
METTL8, DBP, RESF1, RPS23P8, TRIM73, SHF, H4C13, ANKZF1, AC105339.1, HOOK2, RASGRP3, SSH2, KLRD1, SHROOM2, OPRD1, ISCA1, HEMK1, SCAND3, SCLY, SPN, RP11-848P1.9, SFXN2, HNRNPA3P4, RP11-815I9.5, ANKUB1,
HHIPL2, MCF2L2, ZNF29P, FAM227A, RAB29, OPRK1, AL365202.1, INPP5B, H2AC7, JMJD1C, RP11-176H8.1, ZNF789, ADGRD2, KCNK3, CCDC125, ANKRD30B, U91328.2, SMNDC1, PCDHA4, SH2D3A, GCNT2, ELAPOR1, KCNJ5, ZNF329, AMT,
EPB41L4A, ANKRD62, MAS1, ZNF195, ZBTB25, ZNF850, ZNF556, IP6K2, RP11-749H20.3, CH17-39B16.1, RP11-231P20.6, CTD-2554C21.2, ZNF264, GULP1, PLEKHG6, TCF7L1, ZNF253, H4C1, RP11-613F7.1, IKZF3, DNAI4, TTI2, RP11-566K19.12, XYLT2, LDLRAD1,
EXD1, LRIG2, GIPR, TSLIG3C, MARCKSL1P2, OAZ3, PAIP2B, LRRTM4, RPL21, AC098614.2, TXK, TMEM145, ZNF623, SCRG1, LNX2, MBTD1, SLC16A10, ZNF439, LRRC36, OR51E2, FOXA1, AGO3, ZNF500, CPT2, RP11-346I3.2,
C1orf174, ZNF620, SLC25A30, TVP23C, C19orf48P, DNAJB7, AF013593.1, ZSCAN2, GPATCH2L, C20orf144, PGPEP1, ACSF2, CCL16, OLA1P3, YWHAQP5, NANOG, NPHP1, EMC3-AS1, SPIB, C2orf81, BLCAP, RP11-397P13.6, INTS10, RP11-229P13.2, ELP2,
EFHC1, MBD5, DNAL1, LRCH3, H2BC3, KCNV1, PKIB, ZNF507, ARGFXP1, AQR, SRIP2, ZNF714, UBAP2, KIAA0586, DNAAF1, SCUBE2, NEK8, CNBD2, SRP72P2, SDS, MKRN9P, RASAL1, ZNF519, AKR1B1P4, ZNF562

Transcription factor: ZNF561 (zinc finger protein 561)
